PMC6547541-13059 2019 1713 MOESM2 ESM.xlsx-PageRank UP-Unnamed 20
Homo sapiens, Enrichr library Rummagene signatures

Study: PMC6547541
Set type: gene sets mined from supplementary tables of open-access papers
Resource: https://rummagene.com/

Labelled up (99):
CCNQ, CREB3, DKC1, DLL4, ENG, FGF7, FOXP2, FZD8, GRB7, HAND2, HAX1, HEY1, HLX, HNF4G, HSF2, HSPA5, HYAL2, INS, INSM1, KLF9, LARP1, LDB2, LGALS9, LGALS9B, LGALS9C,
MAP2K5, MAPK8IP1, MEF2C, MESP2, MLXIPL, NANOS1, NDN, NDUFA13, NEUROD1, NGF, NKX2-2, NOVA1, NPM1, NR0B1, NR6A1, NRARP, NUP93, OSR2, PAX6, PCBP3, PF4, PF4V1, PHB2, PHF1, PHGDH,
PIK3R2, POLR2I, PPP1CA, PRKACA, PRKD1, PRR16, PSMB5, PSMC2, PSME1, PTGIS, RAB26, RGMA, RORB, RPS6KA5, SERPINE2, SLC38A3, SLIT3, SNAI2, SOX12, SRF, SRY, SSBP3, SSBP4, SUSD4, TAF9,
TAGLN3, TBL1X, TBL1Y, TCEAL1, TCF21, TCF7, TEAD3, TLE2, TLR4, TMSB4X, TRIM6, TRIP6, TSHZ1, TSPYL2, TWIST1, TXK, TXN, USP2, VWC2L, YBX1, ZFHX4, ZFP36L2, ZNF394, ZNF688
